Organism: Mus musculus
Source: Enrichr library MGI Mammalian Phenotype 2017
Set type: genes associated with a phenotype

Genes (46):
- Ackr3 (atypical chemokine receptor 3)
- Acvr2b (activin receptor IIB)
- Adam19 (ADAM metallopeptidase domain 19)
- Por (cytochrome p450 oxidoreductase)
- Atmin (ATM interactor)
- Cdh5 (cadherin 5)
- Cert1 (ceramide transporter 1)
- Cfl1 (cofilin 1, non-muscle)
- Chd7 (chromodomain helicase DNA binding protein 7)
- Cited2 (Cbp/p300-interacting transactivator, with Glu/Asp-rich carboxy-terminal domain, 2)
- Dynll1 (dynein light chain LC8-type 1)
- Efna1 (ephrin A1)
- Elp1 (elongator complex protein 1)
- Eng (endoglin)
- Fgf15 (fibroblast growth factor 15)
- Flna (filamin, alpha)
- Fn1 (fibronectin 1)
- Foxh1 (forkhead box H1)
- Fuz (fuzzy planar cell polarity protein)
- Gja1 (gap junction protein, alpha 1)
- Hand1 (heart and neural crest derivatives expressed 1)
- Hand2 (heart and neural crest derivatives expressed 2)
- Has2 (hyaluronan synthase 2)
- Hif1a (hypoxia inducible factor 1, alpha subunit)
- Hoxa1 (homeobox A1)
- Hspg2 (perlecan (heparan sulfate proteoglycan 2))
- Ift172 (intraflagellar transport 172)
- Kcnh2 (potassium voltage-gated channel, subfamily H (eag-related), member 2)
- Lefty1 (left right determination factor 1)
- Tbx1 (T-box 1)
- Mrtfa (myocardin related transcription factor A)
- Mrtfb (myocardin related transcription factor B)
- Myl7 (myosin, light polypeptide 7, regulatory)
- Nfatc1 (nuclear factor of activated T cells, cytoplasmic, calcineurin dependent 1)
- Ntrk3 (neurotrophic tyrosine kinase, receptor, type 3)
- Patz1 (POZ (BTB) and AT hook containing zinc finger 1)
- Pax3 (paired box 3)
- Phc1 (polyhomeotic 1)
- Pitx2 (paired-like homeodomain transcription factor 2)
- Pnn (pinin)
- Rdh10 (retinol dehydrogenase 10 (all-trans))
- Sec24b (SEC24 homolog B, COPII coat complex component)
- Six1 (sine oculis-related homeobox 1)
- Tdg (thymine DNA glycosylase)
- Tgfb2 (transforming growth factor, beta 2)
- Wdpcp (WD repeat containing planar cell polarity effector)

Gene set: MP:0006126 abnormal cardiac outflow tract development
